# GSN

Organism: Homo sapiens
Source: Enrichr library BioPlex 2017
Set type: proteins that physically interact with the named protein or belong to its complex
Resource: http://bioplex.hms.harvard.edu/

Genes (19):
- RBM18 (RNA binding motif protein 18)
- LRRC39 (leucine rich repeat containing 39)
- MYO6 (myosin VI)
- LSP1 (lymphocyte specific protein 1)
- BCL7A (BAF chromatin remodeling complex subunit BCL7A)
- BCL7C (BAF chromatin remodeling complex subunit BCL7C)
- SSH1 (slingshot protein phosphatase 1)
- DBN1 (drebrin 1)
- ACTBL2 (actin beta like 2)
- TMOD2 (tropomodulin 2)
- TMOD1 (tropomodulin 1)
- FBXO40 (F-box protein 40)
- PLEKHG6 (pleckstrin homology and RhoGEF domain containing G6)
- TMOD3 (tropomodulin 3)
- GAS2L1 (growth arrest specific 2 like 1)
- ACTR1B (actin related protein 1B)
- FBXO34 (F-box protein 34)
- PPP1R18 (protein phosphatase 1 regulatory subunit 18)
- NEXN (nexilin F-actin binding protein)
